Set: PLXNB1
Species: Homo sapiens
Database: Harmonizome dataset Pathway Commons Protein-Protein Interactions
Description: plexin B1.  (NCBI Entrez Gene Database, 5364)
Link: http://www.ncbi.nlm.nih.gov/gene/5364
Set type: interacting protein
Association: protein-protein associations from low-throughput or high-throughput protein-protein interaction data
Measurement: association by data aggregation

Genes (24):
AKT1 ARHGEF11 ARHGEF12 ERBB2 GRB2 KMT2A MET MRAS MST1R PLCG1 PLCG2 PLXNA1 RAC1 RHOA RHOB RHOC RHOD RND1 RND2 RND3 RRAS SEMA4A SEMA4B SEMA4D
